# Age-related hearing impairment

Organism: Homo sapiens
Source: Harmonizome dataset GWAS Catalog SNP-Phenotype Associations
Set type: phenotype
Association: gene-phenotype associations by manual GWAS curation
Measurement: genetic association by data aggregation from genome-wide association and other genetic association studies

Age-related hearing impairment is characterized by a symmetric sensorineural hearing loss that is most pronounced in the high frequencies. Age of onset, progression, and severity of age-related hearing impairment (ARHI) show great variation in the population, but with a demonstrable increased prevalence in males. (Experimental Factor Ontology, EFO_0005782)

Genes (12):
- CCBE1 (collagen and calcium binding EGF domains 1)
- ACVR1B (activin A receptor type 1B)
- PRR14L (proline rich 14 like)
- SFI1 (SFI1 centrin binding protein)
- HCG9 (HLA complex group 9)
- CNTNAP2 (contactin associated protein 2)
- SV2B (synaptic vesicle glycoprotein 2B)
- EIF4ENIF1 (eukaryotic translation initiation factor 4E nuclear import factor 1)
- ZNF536 (zinc finger protein 536)
- PLXNA4 (plexin A4)
- SEPTIN14 (septin 14)
- NCALD (neurocalcin delta)

Link: https://www.ebi.ac.uk/gwas/search?query=Age-related hearing impairment
